# trichostrongyloidiasis

Organism: Drosophila melanogaster
Source: Alliance of Genome Resources disease annotations
Evidence codes: IEA electronic annotation

A parasitic helminthiasis infectious disease that involves parasitic infection of animals and humans by nematodes of the superfamily Trichostrongyloidea.

Associated genes (1):
- FoxP (Forkhead box P): marker via orthology, IEA based on Foxp1 (Rno)

Identifier: DOID:1255
Synonyms: trichostrongyloidiases
Parent terms: is a parasitic helminthiasis infectious disease; is a Strongylida Infections
